Gene list: Deafness autosomal dominant nonsyndromic sensorineural 3
Species: Homo sapiens
Database: Enrichr library Rare Diseases GeneRIF ARCHS4 Predictions
Set type: genes associated with a disease
Resource: https://www.ncbi.nlm.nih.gov/gene/about-generif

Genes (200):
ABCC6P1, ACACA, ACCSL, ACTL8, ACVR1B, ADAD1, AKT1, ALDH3B2, ALOXE3, AP1M2, AR, ARFGEF3, ARHGAP35, ARHGAP39, ARHGEF16, ATP2C2, AURKC, BAIAP2, BAIAP2L1, BCAM, BCL2L10, BICDL2, BOD1, BTG4, C11orf40,
CACNA1H, CAMSAP3, CANT1, CASZ1, CCDC6, CCDC85C, CCNB3, CDC42BPB, CDC42BPG, CDH1, CDK16, CEP170B, CFAP58, CLDN4, CMTM4, CNBD1, CNOT12, CREB3L4, CTNND1, CYB561, DAG1, DBNDD1, DCDC2, DDR1, DLG5,
DMRTB1, DNMT1, DOP1B, DPPA3, DPPA5, EBLN1, EEF1A2, EHF, EIF4E1B, EIF4G1, EPN3, ERBB3, ESRP1, ESRP2, EZHIP, FAM174B, FAM220A, FAM228A, FASN, FGFRL1, FIGLA, FKBP4, FOLH1, FOXA1, GATA3,
GDF9, GEMIN5, GIPC1, GPR137, GPR39, GRB7, GREB1, GRHL2, GSE1, GTF2A1L, H1-8, HID1, HNRNPA1P8, HOXB13, HOXC13, HSF2BP, IQANK1, IQUB, JAG2, JMJD8, JPT2, JUP, KHDC3L, KPNA7, KRT18,
KRT8, LAD1, LSR, MCCC2, MKRN6P, MYO5B, MYO5C, NANOS1, NCAPD2P1, NEO1, NHSL3, NKX3-1, NLRP11, NLRP13, NLRP4, NLRP5, NLRP9, NPDC1, NUMA1, OOEP, OOSP2, OR8G5, PABPN1L, PAIP1, PATJ,
PCP4L1, PDE8B, PIP, PKD1L3, PLXNB2, PPDPF, PPP1R13B, PROM2, PROSER1, PTOV1, PTPN3, PTPRF, RAB25, REC114, RECQL4, RHPN2, RIIAD1, RP1-253B10.1, RP11-40A7.2, RP3-454G6.2, SACK1H, SEC16A, SH2D4A, SH3GLB2, SHROOM2,
SHROOM3, SLC25A10, SLC38A8, SLC6A5, SLC9A2, SOHLH2, SPDEF, SPDYC, SPINT1, SPTBN2, ST14, STARD10, STAU1, STEAP2, SYT7, TACSTD2, TBC1D9, TBC1D9B, TDRD1, TENT4A, TLE6, TM7SF2, TMEM132A, TMEM184A, TMPRSS2,
TPRXL, TRIM37, TRIM77, TUBB7P, TUBB8, TUBB8B, TUBB8P10, TUBB8P4, TUBB8P7, TUBB8P9, TUBBP5, UBA1, USP2, USP54, VWA1, WEE2, WWC1, YBX2, ZAR1, ZAR1L, ZBTB42, ZNF664, ZNF840P, ZP2, ZP4
